mitotic spindle midzone
Caenorhabditis elegans, Gene Ontology annotations

The area in the center of the anaphase spindle consisting of microtubules, microtubule bundling factors and kinesin motors where the spindle microtubules from opposite poles overlap in an antiparallel manner.

Identifier: GO:1990023
Parent terms: is a spindle midzone; part of mitotic spindle
Aspect: cellular component
Evidence codes: IBA biological aspect of ancestor; IDA direct assay

Genes annotated directly (7):
- cyk-4 (Rac GTPase-activating protein 1): located in, IDA PMID:25898168
- cdc-14 (Tyrosine-protein phosphatase cdc-14): is active in, IDA (existence starts and ends during mitotic anaphase) PMID:12213836
- zen-4 (Kinesin-like protein): located in, IDA PMID:12213836; IDA (part of embryonic cell; existence starts and ends during mitotic anaphase) PMID:12707312; IDA PMID:25898168
- csc-1 (Chromosome segregation and cytokinesis defective protein 1): located in, IDA (part of embryonic cell; existence starts and ends during mitotic anaphase; part of embryonic cell; existence starts and ends during mitotic telophase) PMID:12707312
- lem-3 (Ankyrin repeat and LEM domain-containing protein 1 homolog): located in, IDA (existence overlaps mitotic cell cycle) PMID:29463814
- spd-1 (Protein regulator of cytokinesis 1): is active in, IBA | located in, IDA PMID:15458647; IDA PMID:25833711
- car-1 (Protein LSM14 homolog car-1): located in, IDA PMID:16267265
